Organism: Homo sapiens
Source: Gene Ontology annotations
Aspect: molecular function
Evidence codes: IBA biological aspect of ancestor; IDA direct assay; IEA electronic annotation; ISS sequence or structural similarity; TAS traceable author statement

Genes annotated directly (5):
- AQP1 (aquaporin 1 (Colton blood group)): enables, IDA PMID:17012249; IBA
- AQP6 (aquaporin 6): enables, ISS
- RHAG (Rh associated glycoprotein): enables, IDA PMID:19273840; IDA PMID:24077989; TAS; IEA
- RHBG (Rh family B glycoprotein): enables, IDA PMID:24077989; IEA
- RHCG (Rh family C glycoprotein): enables, IDA PMID:24077989; IEA

GO term: carbon dioxide transmembrane transporter activity
Enables the transfer of carbon dioxide (CO2) from one side of a membrane to the other.
Identifier: GO:0035379
Parent terms: is a transmembrane transporter activity
